Organism: Homo sapiens
Source: Harmonizome dataset HMDB Metabolites of Enzymes
Set type: metabolite
Association: protein-metabolite associations by manual literature curation
Measurement: association by literature curation

Genes (34):
- CPT1B (carnitine palmitoyltransferase 1B)
- CPT2 (carnitine palmitoyltransferase 2)
- DGAT1 (diacylglycerol O-acyltransferase 1)
- MOGAT3 (monoacylglycerol O-acyltransferase 3)
- PNPLA4 (patatin like domain 4, phospholipase and triacylglycerol lipase)
- DGAT2 (diacylglycerol O-acyltransferase 2)
- MTTP (microsomal triglyceride transfer protein)
- PNLIP (pancreatic lipase)
- PNLIPRP1 (pancreatic lipase related protein 1)
- LIPA (lipase A, lysosomal acid type)
- LIPC (lipase C, hepatic type)
- LIPF (lipase F, gastric type)
- MOGAT1 (monoacylglycerol O-acyltransferase 1)
- SLC27A1 (solute carrier family 27 member 1)
- APOA4 (apolipoprotein A4)
- APOC3 (apolipoprotein C3)
- CPT1A (carnitine palmitoyltransferase 1A)
- APOA5 (apolipoprotein A5)
- APOE (apolipoprotein E)
- MGLL (monoglyceride lipase)
- PNPLA3 (patatin like domain 3, 1-acylglycerol-3-phosphate O-acyltransferase)
- PNLIPRP2 (pancreatic lipase related protein 2 (gene/pseudogene))
- PLB1 (phospholipase B1)
- CETP (cholesteryl ester transfer protein)
- LIPG (lipase G, endothelial type)
- P4HB (prolyl 4-hydroxylase subunit beta)
- CES1 (carboxylesterase 1)
- CD36 (CD36 molecule (CD36 blood group))
- CEL (carboxyl ester lipase)
- APOA1 (apolipoprotein A1)
- APOB (apolipoprotein B)
- LPL (lipoprotein lipase)
- LIPE (lipase E, hormone sensitive type)
- MOGAT2 (monoacylglycerol O-acyltransferase 2)

Set: TG(15:0/22:6(4Z,7Z,10Z,13Z,16Z,19Z)/22:5(4Z,7Z,10Z,13Z,16Z))
Link: http://www.hmdb.ca/metabolites/HMDB43793
